Organism: Homo sapiens
Source: miEAA, miRTarBase mature

microRNAs (1):
- hsa-miR-335-5p

microRNA set: GABRP
